Nuchal bleb, familial
Homo sapiens, Enrichr library DisGeNET

Set type: genes associated with a disease
Resource: https://www.disgenet.org

Genes (15):
APOC3 PON1 LDLR APOA5 USF1 APOB LEPR LEP APOA2 C3 LPL LPAL2 APOA1 CD59 ATN1
